Relations of Homo sapiens C1QTNF8 in MSigDB transcription factor motif sets, through Pathway Commons

C1QTNF8 has its expression controlled by JUN; NFE2.